regulation of lipid localization
Homo sapiens, Gene Ontology annotations

Any process that modulates the frequency, rate or extent of lipid localization.

Identifier: GO:1905952
Synonyms: regulation of lipid localisation
Parent terms: is a regulation of localization
Regulates: regulates lipid localization
Child terms with annotated genes: regulation of lipid transport (152); negative regulation of lipid localization (67); positive regulation of lipid localization (101)
Aspect: biological process
Evidence codes: ISS sequence or structural similarity

Complexes and other annotated entities (1):
- hsa-miR-155-5p: acts upstream of, ISS (has target end location aorta; happens during response to nutrient; happens during response to cholesterol)

Further genes annotated to more specific terms (177):
SURF4 EGF PLA2R1 ABCG4 MIR146A EDN1 ABCA12 MYB THBS1 MIR33B LPL DISP3 PLTP TNFRSF11A CYP4F2 REPIN1 MIR302A SREBF2 GPIHBP1 ANGPTL4 TTC39B VSTM2A MIR27B PTCH1 PPARA
HILPDA APOA2 TRIAP1 MIR758 ABCA3 PLIN2 LAMTOR1 TSPO MIR19B1 PLA2G2A PLIN3 IL1B ARV1 IKBKE NR1H2 AKT2 PTPN2 MIR301B GAL NMB FIS1 GALR1 SHH EHD1 TNFSF11
KCNK9 MIR185 ABCA8 MIR138-1 OXT NAXE MSR1 MIR613 PLA2G10 DBI RXRA ACSL4 NR1H3 NFKB1 PCSK9 BMP6 MIR206 MIR130B OSBPL6 ANGPTL3 TREM2 IL6 MPO APOC3 PITPNM2
C1QTNF1 PON1 XRCC4 CRY1 MIF ZC3H12A MIR93 MIR27A APOA4 EEPD1 APOA1 TAC1 CLSTN3 ABCA2 ZDHHC8 PRKN CAV1 GSK3A VAPA ACSL5 MIR144 MIR148A P2RX4 CRH APOC1
NTSR1 CRHR1 CES1 YJEFN3 LIPG FABP3 CYP4A11 NUS1 TAOK3 MAPK3 PPARG APOE APOC2 RETN CRY2 CD36 LRP1 MIR30C1 ITGAV MIR17 ABCG1 ABCA7 ABCA13 ACSL1 EPRS1
ATP8A2 SPP1 PLIN5 DAB2 AGT GDF9 SYK NKX3-1 CETP SCP2 RPL36 MIR145 IRS2 MIR34A MIR26A1 TMEM97 C3 SIRT1 SAR1B AKT1 DENND5B FASLG MIR33A ABCB4 ADIPOQ
PLA2G7 GPS2 TNF ECRG4 SCARB1 APOB ABCA1 GHRL PRELID1 AGTR1 GSK3B ABCA5 CRP AVPR1B LPCAT3 LDLRAP1 ITGB3 LEP MIR128-1 NFKBIA PRAP1 MIR10B CYP19A1 ANXA2 ACACB
MIR9-1 CDC50A
